Organism: Homo sapiens
Source: Human Phenotype Ontology gene annotations

Genes with this phenotype in their diseases (1):
- GPX4 (glutathione peroxidase 4): spondylometaphyseal dysplasia, Sedaghatian type (OMIM:250220)

Phenotype: Widened greater sciatic notch
The sacroiliac joint in the bony pelvis connects the sacrum and the ilium of the pelvis, which are joined by strong ligaments. The notch is located directly superior to the joint. This term refers to a increase in the lateral dimension of the notch.
Identifier: HP:0008798
Synonyms: Widened sacrosciatic notch; Widening of the sacrosciatic notch
Parent terms: is a Abnormal greater sciatic notch morphology
